cephalothin
Homo sapiens, DSigDB

Evidence: ChEMBL activity

Targets (2):
- KDM4A (lysine demethylase 4A): Potency 79432.8 nM
- EHMT2 (euchromatic histone lysine methyltransferase 2): Potency 7519.3 nM
